# dipyridamole

Organism: Homo sapiens
Source: DSigDB
Evidence: PubChem bioassay activity

Targets (34):
- ABCB1 (ATP binding cassette subfamily B member 1)
- ATAD5 (ATPase family AAA domain containing 5): Potency 0.231 uM; Potency 0.4611 uM
- ATM (ATM serine/threonine kinase): Potency 31.6228 uM
- CRHBP (corticotropin releasing hormone binding protein)
- CRHR2 (corticotropin releasing hormone receptor 2)
- CYP2C19 (cytochrome P450 family 2 subfamily C member 19): Potency 1.2589 uM; Potency 3.9811 uM
- CYP2C9 (cytochrome P450 family 2 subfamily C member 9): Potency 7.9433 uM
- CYP2D6 (cytochrome P450 family 2 subfamily D member 6 (gene/pseudogene)): Potency 10.0 uM; Potency 12.5893 uM
- CYP3A4 (cytochrome P450 family 3 subfamily A member 4): Potency 10.0 uM
- DRD1 (dopamine receptor D1): Potency 2.9091 uM; Potency 10.0 uM
- DRD2 (dopamine receptor D2)
- EHMT2 (euchromatic histone lysine methyltransferase 2): Potency 1.7783 uM; Potency 4.4668 uM; Potency 7.0795 uM; Potency 22.3872 uM
- GMNN (geminin DNA replication inhibitor): Potency 6.9934 uM; Potency 11.5821 uM; Potency 12.5893 uM
- GNAI1 (G protein subunit alpha i1): Potency 10.0 uM
- HSP90AA1 (heat shock protein 90 alpha family class A member 1): IC50 21.0682 uM
- KAT2A (lysine acetyltransferase 2A): Potency 25.1189 uM
- KEAP1 (kelch like ECH associated protein 1): AC50_uM 4.03 uM
- MCOLN1 (mucolipin TRP cation channel 1)
- NFE2L2 (NFE2 like bZIP transcription factor 2): AC50_uM 4.03 uM
- NOD2 (nucleotide binding oligomerization domain containing 2)
- PLK1 (polo like kinase 1): Potency 11.9173 uM
- PRMT1 (protein arginine methyltransferase 1)
- RGS12 (regulator of G protein signaling 12): Potency 10.0 uM
- RIPK2 (receptor interacting serine/threonine kinase 2)
- TDP1 (tyrosyl-DNA phosphodiesterase 1): Potency 2.5613 uM; Potency 4.5547 uM; Potency 14.581 uM; Potency 23.715 uM
- THRB (thyroid hormone receptor beta): Potency 39.8107 uM
- TLR9 (toll like receptor 9)
- TNNC1 (troponin C1, slow skeletal and cardiac type)
- TNNI3 (troponin I3, cardiac type)
- TNNT2 (troponin T2, cardiac type)
- TRHR (thyrotropin releasing hormone receptor)
- TSG101 (tumor susceptibility 101): Potency 18.3374 uM
- TSHR (thyroid stimulating hormone receptor): Potency 31.6228 uM
- USP1 (ubiquitin specific peptidase 1): Potency 22.3872 uM; Potency 28.1838 uM; Potency 31.6228 uM
